Organism: Homo sapiens
Source: DisGeNET, all sources
Class: Disease or Syndrome

Score 0.3 or more (1):
TWIST2

Score below 0.1, mostly text-mined (40):
HIF1A, ACE, VEGFA, SETD2, EGLN1, EPAS1, EPO, NOS3, ADRB2, AGT, TRIM23, BDKRB1, BDKRB2, ERCC2, GABPA, GNB3, HP, HSPA4, IL6, IL10, KNG1, MBP, MDM2, FOXO4, NFE2L2,
PPP1R8, SAT1, CCL8, SPP1, TNF, NAA10, RACK1, FAM149A, HIF1AN, COPD, GTF2H5, MIR134, MIR136, MIR15B, MIR4791

Disease: ABLEPHARON-MACROSTOMIA SYNDROME
UMLS: C1860224
